HP_RECURRENT_BRONCHOPULMONARY_INFECTIONS
Homo sapiens, MSigDB 2026.2.Hs, Human Phenotype Ontology

Recurrent bronchopulmonary infections. An increased susceptibility to bronchopulmonary infections as manifested by a history of recurrent bronchopulmonary infections. [https://orcid.org/0000-0002-0736-9199]

Exact source: HP:0006538

Members (17):
- AARS1 (alanyl-tRNA synthetase 1)
- CARS1 (cysteinyl-tRNA synthetase 1)
- CFTR (CF transmembrane conductance regulator)
- DBR1 (debranching RNA lariats 1)
- ERCC2 (ERCC excision repair 2, TFIIH core complex helicase subunit)
- ERCC3 (ERCC excision repair 3, TFIIH core complex helicase subunit)
- FCGR2A (Fc gamma receptor IIa)
- FOXN1 (forkhead box N1)
- GTF2E2 (general transcription factor IIE subunit 2)
- GTF2H5 (general transcription factor IIH subunit 5)
- LAMTOR2 (late endosomal/lysosomal adaptor, MAPK and MTOR activator 2)
- MPLKIP (M-phase specific PLK1 interacting protein)
- RNF113A (ring finger protein 113A)
- TARS1 (threonyl-tRNA synthetase 1)
- TGFB1 (transforming growth factor beta 1)
- USB1 (U6 snRNA biogenesis phosphodiesterase 1)
- VPS33A (VPS33A core subunit of CORVET and HOPS complexes)
